Organism: Mus musculus
Source: Gene Ontology annotations
Aspect: biological process
Evidence codes: IDA direct assay

Genes annotated directly (1):
- Trim32 (tripartite motif-containing 32): acts upstream of or within, IDA (occurs in skeletal muscle) PMID:16243356

GO term: actin ubiquitination
The modification of actin by addition of ubiquitin groups.
Identifier: GO:0007014
Parent terms: is a protein ubiquitination; is a actin modification
